# ZNF772 (zinc finger protein 772)

Organism: Homo sapiens
Source: ChEA3 tissue library, heart
Content: genes co-expressed with the factor in samples of this tissue

Co-expressed genes (300):
SNX13, MYO9A, AC000367.1, BIRC6, NBAS, LNPEP, CEP192, FNIP1, ARHGAP5, MKLN1, GPR137C, KIAA0825, SETX, TRPM7, ZFX, HECTD1, PSD3, ATAD2B, CCDC7, PCDH9, PGBD2, ZNF805, WDFY3, ERCC6L2, SERPINA10,
ADAM32, NXNL2, MLH3, TRAPPC3L, LPP, FAM135A, KLF12, SPG11, CDKAL1, MAP3K2, LCLAT1, POU5F2, ZNF17, GDAP2, ARFGEF2, CRYBG3, TBC1D32, TAS2R30, CEP350, TTC21B, ZC3H12C, LHFPL5, DPY19L1P1, MPDZ, FCRL5,
ZFYVE16, RP11-22B10.3, EPPIN, KLRC1, ZNF460, BDP1, ZNF776, TASOR, VCPIP1, PUS7L, PPP1R9A, ZBTB41, ZBP1, ARFGEF1, ZNF780B, ZDHHC15, ZNF548, ASAH2B, UBR1, STK3, DENND4C, ATM, ZNF562, DENND1B, BLTP1,
VPS50, TMEM106B, AHNAK, FBXO15, RP11-749H20.3, PTAR1, DMD, EFCAB6, ZNF780A, VPS8, IKZF2, SPATA6L, STAG1, RICTOR, MACF1, ZNF283, VPS13C, CCDC144BP, ANKAR, DYRK1A, PIK3CA, APC, HSPD1P11, ATP11B, ZNF527,
METTL25, ATE1, ZNF480, ZNF680, ZNF90P1, CCDC122, SCAF8, ZNF407, ZNF451, DDX6, ZNF644, ZNF546, RANBP17, ANGEL2, ZNF426, RAPGEF6, POLK, TMC2, HERC1, INO80D, FOXN2, IQCF3, ANKRD36C, ERVW-1, SLC35F5,
ZNF254, SLC60A2, FPGT-TNNI3K, SPTBN1, NCOA2, GUCY1A2, CENPC, NLGN1, ZNF543, PCM1, SLC8A1, AGO3, BTBD8, ZNF268, BMPR1A, TEX35, MTMR9, ZCCHC4, ANKRD36, ZNF91, FAM151B, CLDN20, DDHD1, GVQW1, STAM2,
STK33, RALGAPA1, ZNF37A, N4BP2L2, SYDE2, RP11-108A14.2, AL023806.1, RAPGEF2, PCNX1, CCDC30, ZNF518B, CRPPA, CTNNA3, RTTN, GCSAML, PLCL2, KRIT1, LAMA2, ZYG11B, ZNF615, ZNF141, RASAL2, LMBR1, SWT1, RNF180,
RP11-351O1.4, FEM1B, LTN1, TIGD1, MORC3, TBL1XR1, INPP4B, INTS2, AGTPBP1, TCEANC2, SETDB2, GAS2, EFCAB13, KLHL24, AKAP11, ZBTB44, PIK3R4, UBR3, SLK, HIPK3, SMG1P3, SAMD13, KLRD1, EFHC1, SMG1P1,
DELEC1, OTULIN, ZNF619, CYB5R5, TULP4, AFG1L, ZBTB10, ZNF37BP, SMAD5, RORA, RP11-849F2.7, LRRC53, ATF2, RLF, MFAP3, PHC3, RP11-9J18.1, TRAPPC8, CNTLN, RP11-123C21.2, CLN5, ZNF654, TNRC6B, PCDHA4, SZT2,
ASH1L, ZBTB25, SEPSECS, TBC1D31, ATF7IP, LONP2, ZNF470, CSRNP3, MRPS30, EDDM3CP, RP11-1264N5.1, LIN7A, TMPRSS4, ZSCAN30, CDK4P1, RPL12P24, SCAF11, PDS5B, VPS54, DOP1A, HCFC2, ARHGAP12, KATNAL1, PDE10A, RBMS3,
SLC9C1, RP11-474L11.5, BRWD1, AKR1B15, LRRTM3, PDE6A, MTHFD2L, PEX13, SNRPGP18, KAT6B, ANK2, RANBP2, MRPL42, DGKH, HTN3, ELF2, CHD9, CSMD3, GPATCH2L, CNKSR3, PDE12, PDSS1P1, PPEF2, QKI, LIFR,
LIN7C, ZNF510, SUMO4, SP4, ZNF132, SHC4, ZNF557, ZNF483, AC006994.1, GPR18, ALG9, GK5, UBN2, IGFL4, REV3L, MAN1A2, VWA8, BLTP3B, MYCBP2, DPY19L2P2, MTO1, FGD4, SHOC1, LECT2, ALS2
